SHORT syndrome
Caenorhabditis elegans, Alliance of Genome Resources disease annotations

A syndrome of multiple anomalies whose name stands for short stature, hyperextensibility of joints, ocular depression, Rieger anomaly and teething delay which, along with mild intrauterine growth restriction, partial lipodystrophy, delayed bone age, hernias and progeroid appearance, that has material basis in heterozygous mutation in the PIK3R1 gene on chromosome 5q13.

Identifier: DOID:0111454
Synonyms: Aarskog-Ose-Pande syndrome; lipodystrophy-Rieger anomaly-diabetes syndrome; partial lipodystrophy with Rieger anomaly and short stature; Rieger anomaly-partial lipodystrophy syndrome; short stature, hyperextensibility, hernia, ocular depression, rieger anomaly, and teething delay
Parent terms: is a autosomal dominant disease; is a hypercalcemia; is a nephrocalcinosis; is a syndrome; is a Growth Disorders
Evidence codes: IEA electronic annotation

Associated genes (1):
- aap-1 (SH2 domain-containing protein): implicated via orthology, IEA based on PIK3R1 (Hsa), Pik3r1 (Mmu)
